positive regulation of RNA biosynthetic process
Homo sapiens, Harmonizome dataset GO Biological Process Annotations 2025

Any process that activates or increases the frequency, rate or extent of RNA biosynthetic process. (Gene Ontology, GO_1902680)

Link: http://amigo.geneontology.org/amigo/term/GO:1902680
Set type: biological process
Association: gene-biological process associations from curated gene annotations
Measurement: association by literature curation

Genes (556):
HMGA1, HMGB2, STAT3, HLA-DRB1, HDAC4, HNF1B, NKX3-1, ZXDA, ALX1, LYL1, CREBBP, EPC2, TBL1XR1, ATOH8, MYCN, NR1H4, MLLT1, EOMES, RNF14, ATMIN, INO80E, NAA16, PPP3CB, CREB1, YAP1,
ZNF423, SOST, HCFC1, RUNX2, ACVR1, CALCOCO1, CREB3L2, SOX8, PYHIN1, HNF1A, TAF6, OSR2, RORC, KAT6A, PAX6, APOE, PHF5A, BRCA1, EP400, GATAD2A, KDM8, KAT2B, CTNNB1, SGF29, RNF187,
NR0B2, PHF8, PIM2, IRF7, RUNX3, TBX21, NPAT, BCL3, FZD1, ARHGEF11, TRIP4, ING1, MED14, ELF2, RNF20, FOXF2, SFR1, AGXT, TFAP2A, CRLF3, TRIM28, SS18L1, SMAD3, VPS72, IRF6,
NFE2L2, POU3F3, SUPT7L, WBP2, COL1A1, IRF4, TOP2A, SOX9, TNF, SOX17, EGF, NUP62, TEAD1, NFIB, NMD3, RARA, ZIC2, KAT8, TADA2B, PLCB1, ZNF281, RBM23, NR1I2, NIF3L1, HDAC1,
SEC14L2, ZIC3, SETD7, RELA, PAX2, PSMC5, CD86, GDF2, NKX2-5, TFAP2B, HNRNPAB, ZNF711, FOXP3, SIX4, FUBP3, AREG, MSL2, MORF4L1, SHC1, NEK4, TGFB1I1, DYRK1A, TNNI2, EBF3, CAMKK2,
XRCC6, RNF10, FBXW11, ASPH, MORF4L2, FOXM1, CD38, TFE3, MAD2L2, THRAP3, MED24, BMAL1, DTX3L, RNF4, BMP7, FOXK1, MSL1, MEAF6, KCNH8, RUVBL1, TASP1, POU3F1, WNT5A, NAT14, CREB3L4,
DPEP3, NPM1, ATF5, TADA1, CHD3, KMT2E, SERTAD3, KLF6, ESR1, IKBKB, TAF1L, TAF10, MYC, REST, AHR, NFKB1, USP21, MYB, BMAL2, FOXC2, NSD3, TCF7L1, ZFP90, CXXC1, TBX5,
NEUROG3, IFNL1, RBBP4, ATXN7, IRX4, FOXL2, BRD4, SMARCC1, CDKN1C, CIITA, KLF2, MED12, INO80C, PDGFB, ZIC1, WBP2NL, SMARCC2, TAF4, NR1D1, RYBP, WNT4, CNBP, EP300, RGMB, MITF,
INO80D, RSF1, TFEB, ACVRL1, SMAD5, GATAD2B, MDFIC, LRP6, DVL3, TAF15, INPP5K, FOXA2, GLI1, CHEK2, SOX18, SNX5, KDM3A, WDR5, KLF4, LHX1, IRX6, WAC, EDF1, SUPT3H, TGFB3,
SP3, LHX3, FOXH1, CASZ1, ING3, DNAJC2, MTA3, ILF3, IL4, KANSL2, MTA1, IRF1, MBTD1, NPAS2, CITED2, HNRNPD, TP53BP1, VHL, KANSL3, LRP5, FZD4, NFRKB, PICALM, TAF12, JUN,
MTA2, ERBB4, BMP2, HMGA2, SMIM29, RUNX1, INO80B, FZD2, PSRC1, GPATCH3, LHX2, CD74, KLF1, TOP2B, JMJD6, SF3B5, NR1D2, YAF2, MAP3K12, SMARCA1, SF3B3, DPEP2, RFX3, IL31RA, SMARCD3,
DAND5, BRD8, TFPT, PPARGC1A, MESP1, MCRS1, GLI2, MED16, PRMT2, FOXF1, TRERF1, NUP85, TP53, ETS1, ACTR5, TAF9, RFX6, CEBPB, TAF5L, KAT2A, TP73, SIX1, MT3, NME2, ZNF496,
GATA3, NFIL3, PRDM11, IL6, SPNS1, TRIM44, AFAP1L2, NSD1, MSL3, ANKRD49, KARS1, ILK, FZD7, ESRRB, TRIM16, NFE2, SFRP1, EPC1, BRCA2, PPARD, HOXC13, DLX5, HIVEP3, STAT1, UCHL5,
SCX, PCBD2, DNM2, MAP2K3, HOXA11, NOTCH4, WNT3A, TFAM, MRPL12, ZBTB16, BTRC, LBHD1, NR1H3, TBL1X, CDK5RAP2, PITHD1, ID2, EPX, BAMBI, NR2F2, BLOC1S2, DMAP1, AIRE, IL10, MAFB,
NFATC1, YY1, PPM1A, MLLT11, ZXDC, RORA, CAPN3, HDAC2, TAF7, FOXC1, RNASE12, HMGN5, TFAP4, LEF1, PSMD9, MYRF, FOXE1, MEF2C, IL1B, ELF4, CTCFL, CAND2, WNT1, TP63, SUPT20H,
SOX4, ACTR8, ATAD2, NFATC2, ESR2, PAX3, FAM170A, HINFP, ZP3, MED30, CREB5, MED13, ZBTB48, TGFBR1, OTX2, WNT7A, SKAP1, MLLT3, PRDM16, NEUROD1, MAP3K5, SETD3, PHB1, QRICH1, ZNF398,
PPARG, MSTN, RBBP7, ZKSCAN3, ARID1A, ELOF1, EDRF1, GCM1, ZNF318, ZFHX3, FLII, NFYA, EGR2, RNF6, TP53INP2, TAF6L, TADA3, NIBAN2, RXRA, HES5, GDF6, CREBL2, HHEX, BMP10, MBD4,
PPARA, E2F1, DEAF1, MAX, KMT2A, CHD8, FOXO3, INO80, ATF4, BICRA, PITX3, BMP4, KAT6B, GATA4, SHH, NAA15, NCOA6, YWHAH, CD80, ATF7IP, TESC, TAL1, MRGBP, MAZ, PRDM10,
INHBA, MAP2K7, RORB, CD4, PSEN1, RPS6KA1, F2R, TAF5, GATA6, GDF7, NDP, APBB1, ACTL6A, DDIT3, GLI3, TEAD2, MYRFL, FANK1, USP22, MYBL1, KDM5A, RET, CAMK4, YEATS4, GATA1,
PBX4, WT1, CITED1, RUVBL2, HIF1A, UBE2V1, MAP2K2, ARNT2, KANSL1, CTCF, FOXJ2, SRY, SNAI1, ILF2, BICRAL, NCOA1, TBX1, RLF, RXRB, CEP290, PHF20, NOTCH1, IGF1, RHOG, SMARCA2,
KAT5, GTF2H1, SMAD2, TAF2, FOS, ZNF541, ARID1B, OGT, PHIP, CDKN2A, MYOCD, TRRAP, MLXIPL, PRKAA1, BRD1, NR5A2, NKX2-1, FZR1, TGFB1, SMARCA4, SALL1, MSANTD1, SOX10, FOXK2, SMAD4,
RREB1, ZNF516, MECOM, MED4, CHD4, TP53INP1, XPC, MAPRE3, BCL10, PAX8, ATXN7L3, CLOCK, MAP2K1, BLM, EGR1, ENY2, HAS3, DYRK1B, NPAS3, NR1H2, MED17, KMT2B, GLIS2, WNT11, SOX2,
KCNH2, NANOS1, POTEF, TCF7L2, PARP9, FOXO1
